Organism: Schizosaccharomyces pombe
Source: PomBase single-locus phenotype annotations

Genes whose perturbation gives this phenotype (6):
- cut1 (separase): cut1-206 (amino_acid_mutation, Not assayed or wild type, Western blot assay) PMID:14532136
- slp1 (ubiquitin ligase Slp1): slp1-NF410 (unknown, Not assayed or wild type, Western blot assay) PMID:21389117
- cuf2 (Cu metalloregulatory transcription factor Cuf2): cuf2delta (deletion, transcript expression level) PMID:23628763
- mfr1 (ubiquitin ligase Mfr1): mfr1delta (deletion, Western blot assay) PMID:21389117
- mes1 (protein Mes1): mes1-K0 (amino_acid_mutation, Not assayed or wild type, Western blot assay) PMID:18331722; mes1-K1 (amino_acid_mutation, Not assayed or wild type, Western blot assay) PMID:18331722
- rec8 (meiotic cohesin complex kleisin subunit Rec8): rec8-RD1 (amino_acid_mutation, Not assayed or wild type, Western blot assay) PMID:14532136; rec8-RDRD (amino_acid_mutation, Not assayed or wild type, Western blot assay) PMID:14532136

Further genes annotated to more specific terms (4):
- dma1 (mitotic spindle checkpoint ubiquitin ligase Dma1)
- fzr2 (meiotic fizzy-related APC coactivator Fzr2)
- fzr3 (meiotic fizzy-related APC coactivator Fzr3)
- srw1 (substrate-specific mitotic G1 APC coactivator Srw1/Ste9)

Phenotype: increased protein level during meiosis
A cell phenotype in which the amount of protein measured in a cell during one or both meiotic nuclear divisions is higher than normal. Total protein or a specific protein may be affected.
Identifier: FYPO:0003611
Synonyms: increased protein level during meiotic nuclear division
Parent terms: is a increased protein level
Child terms with annotated genes: increased protein level during meiosis I (1); increased protein level during meiosis II (4)
